Organism: Homo sapiens
Source: ChEA3 tissue library, colon
Content: genes co-expressed with the factor in samples of this tissue

Co-expressed genes (300):
GTF3C4, CRKL, ADNP, UBFD1, DHX9, RP11-598P20.3, TSPAN5, GTF3C3, GTF3C1, QSOX2, ADNP2, TICRR, NKRF, KPNA2, NUP153, RAD23B, PRPF8, RBM12, SMG8, NUP188, XRCC5, ZBTB39, ELAVL1, MIEF1, HMGXB4,
WDCP, SNRNP200, XPO5, DDIAS, SOCS7, CCT2, IPO9, DNMT3B, HAUS6, STIL, AEN, GEMIN4, ZNF24, MAPRE1, EXOSC9, YRDC, CIP2A, RAC3, XPO4, COX15, DHFRP1, MAP3K9, CHD4, POLR3C, HASPIN,
SET, RBAK, CSNK2A2, UBE2O, SS18L1, WDR75, PTPN11, RPRD1A, ETF1, YWHAG, CBX1, OTUD3, ASB1, MIS12, NSD2, SRSF2, YOD1, CDC25A, SRSF1, NIPA1, RC3H2, MKI67, TEX10, QSER1, TWNK,
TSSK5P, RNMT, CCT7, CCT8, CBX2, MAFG, MTHFD1L, KDM1A, UBE2FP3, PDP1, PRPF4, TASOR2, SRP68, ICE1, TRIM28, CSNK2A1, PLK4, ANKRD61, TRIM37, FIGNL1, GS1-124K5.12, DNAAF5, ZBTB6, FRMD5, HSP90AB1,
KHDRBS1, AHCTF1, NPHP4, IPO5, SELENOI, RAN, SMARCC1, CCT6A2P, TCEA1P4, BOD1, ABCA11P, TOPBP1, KHSRP, WDR35, UTP18, TAF5, SF3B3, FBXO5, TGS1, MASTL, DCAF7, CCT5, ZBTB12, PIP5K1A, KIF24,
POLG2, FXR1, RP4-756H11.5, SYNCRIP, SERTAD2, HNRNPA0, FOXK2, TPX2, PABIR2, TCP1, RBM4, CNOT6, EIF3A, DPY19L1, NOP9, NEMP1, GMPS, PARP1, KIFC1, HSPD1, POLR3G, SRRD, EFTUD2, TUBB, CEP95,
CCT3, XPO1, CYCSP10, TXLNG, PPAT, ZC3H15, NCAPD2, PPP2CA, NAA15, ABCE1, MARS1, PPP2R2C, ANKRD13B, PTBP1, E2F3, ZIC2, BZW1, DDX46, ZC3HC1, NONO, FKBPL, EME1, RPA1, EXOC8, POMGNT2,
KPNB1, MAD2L1, SLC25A32, HBS1L, DCTN4, HS6ST2, TMX2P1, FBXO45, SMC4, BICD2, CTD-2010I16.1, BYSL, TSN, NCAPG, CDC7, AGBL5, NALF2, RACGAP1, MCM3, RAD18, ATP6V1E2, RPUSD2, POLA1, NAT10, LARGE2,
SSRP1, MTOR, SNRPB, MAP3K7, PGAM1, TIMM17A, RPL7, NUP107, HMGXB3, INTS2, MSTO2P, CDC6, YTHDF1, SOD1P3, TMEM201, KARS1, DUSP4, MCTS2, PRRC2B, CCNJ, WDR45B, CKAP5, MTHFD2, SMU1, BTF3L4P2,
NOP2, PDCD2, UBQLN1, LDAH, XRN2, ASIC1, PAICS, GANAB, API5, WEE1, BRPF1, GTF2H2C_2, PMS2CL, FGFRL1, ADO, FUBP3, BTG3, GNL2, GNPDA2, STIP1, TUBGCP3, NAA25, CDCA2, TENT4A, PSMD11,
ALYREF, EXTL2, NOC2L, ACVR2B, USP39, MCM2, CDK1, CILP2, LMNB2, CCNB1IP1, AGPAT5, PIP4K2B, G2E3, POLR2B, MRGBP, PRPS1P2, DIRAS1, FRAS1, PPP2R2A, HOXC9, FASN, KIF18B, MAGEA2, CAPRIN1, HSF2,
SIX4, SHMT2, HNRNPDL, NPM1, KIF14, SPINDOC, DEPDC1B, ATAD1, CPAP, SACS, URB1, RP11-110I1.5, NME1-NME2, ZKSCAN4, EDRF1, MED13, GTF2F2, TRRAP, SPAG5, CIBAR1, RYK, GAS2L3, RP11-253M7.3, WAC, ZNF670

Transcription factor: ZBTB5 (zinc finger and BTB domain containing 5)
